TRAPPC6A
Homo sapiens, miEAA, miRTarBase mature

microRNAs (4):
- hsa-miR-10b-3p
- hsa-miR-26b-5p
- hsa-miR-3692-3p
- hsa-miR-8485
